# Polyadenylation of mRNA

Organism: Homo sapiens
Source: Enrichr library BioPlanet 2019
Set type: genes taking part in a curated pathway
Resource: https://tripod.nih.gov/bioplanet/

Genes (9):
CPSF1, CPSF2, CPSF3, CPSF4, CSTF1, CSTF2, CSTF3, PABPN1, PAPOLA
